regulation of ovulation (GO:0060278)
Caenorhabditis elegans, WormEnrichr library GO Biological Process AutoRIF

Set type: genes linked to the term through PubMed papers that mention both

Genes (48):
- acr-16 (Acetylcholine receptor subunit alpha-type acr-16)
- ajm-1 (Apical junction molecule;Apical junction molecule ajm-1)
- ari-1.1 (E3 ubiquitin-protein ligase ari-1.1)
- cav-1 (Caveolin;Caveolin-1)
- ceh-18 (Homeobox protein ceh-18;POU domain protein)
- daf-16 (Forkhead box protein O)
- dyn-1 (Dynamin)
- egl-8 (1-phosphatidylinositol 4,5-bisphosphate phosphodiesterase;1-phosphatidylinositol 4,5-bisphosphate phosphodiesterase beta egl-8;Phosphoinositide phospholipase C)
- egrh-1 (Early growth response factor homolog 1)
- emb-27 (Cell division cycle protein 16 homolog)
- eri-1 (3'-5' exonuclease eri-1)
- exp-1 (Gamma-aminobutyric acid receptor exp-1)
- fos-1 (Transcription factor fos-1)
- gap-1 (C2 domain-containing protein;GTPase Activating Protein family;Ras GTPase-activating protein gap-1)
- glp-1 (glp-1/Notch intracellular domain)
- hlh-11 (Helix-loop-helix protein 11)
- hlh-29 (BHLH domain-containing protein)
- inx-14 (Innexin-14)
- inx-21 (Innexin)
- inx-22 (Innexin)
- inx-8 (Innexin-8)
- inx-9 (Innexin)
- ipp-5 (inositol-polyphosphate 5-phosphatase;putative type I inositol 1,4,5-trisphosphate 5-phosphatase)
- itr-1 (Inositol 1,4,5-trisphosphate receptor itr-1)
- jun-1 (BZIP domain-containing protein;Transcription factor jun-1)
- let-23 (Receptor tyrosine-protein kinase let-23;receptor protein-tyrosine kinase)
- lin-1 (ETS domain-containing protein)
- lin-15B (Protein lin-15B)
- lin-3 (EGF-like domain-containing protein;Protein lin-3)
- lin-35 (Retinoblastoma-like protein homolog lin-35)
- pash-1 (DRBM domain-containing protein)
- pha-1 (F-box domain-containing protein;FTH domain-containing protein)
- plc-3 (1-phosphatidylinositol 4,5-bisphosphate phosphodiesterase gamma plc-3)
- png-1 (Peptide-N(4)-(N-acetyl-beta-glucosaminyl)asparagine amidase)
- ppk-1 (PIPK domain-containing protein)
- rab-5 (small monomeric GTPase)
- rad-23 (UV excision repair protein RAD23)
- rho-1 (Ras-like GTP-binding protein rhoA)
- spe-38 (uncharacterized protein)
- spe-9 (Sperm transmembrane protein 9)
- sup-35 (Regulator of microtubule dynamics protein 1)
- sup-37 (C2H2-type domain-containing protein)
- sur-2 (Mediator of RNA polymerase II transcription subunit 23)
- syx-4 (Putative syntaxin-4)
- tax-6 (Serine/threonine-protein phosphatase 2B catalytic subunit)
- ubc-18 (Ubiquitin-conjugating enzyme E2 ubc-18)
- unc-78 (Actin-interacting protein 1)
- wee-1.3 (Membrane-associated tyrosine- and threonine-specific cdc2-inhibitory kinase wee-1.3)
